Organism: Homo sapiens
Source: Harmonizome dataset DISEASES Text-mining Gene-Disease Association Evidence Scores
Set type: disease
Association: gene-disease associations from automated text-mining of biomedical literature
Measurement: association by text-mining

Genes (140):
SPEG BTNL2 FUT2 TNF TYMS SELENOO GML SELENOM GDPD4 SELENOK CD4 IL1B IL2 EPHA4 LTA SUMF2 PDE12 RDH11 TYRL TST TSKU IL10 TXNDC17 TLR2 IL1A
ETV2 HLA-DRB1 CXCL8 IL6 HLA-DMA C5AR1 RAB3IL1 TSN CD69 CD40 KLRC1 CD46 EDNRA PGLYRP2 CDR2 KLRD1 PLCG1 TLR4 AGR3 TP63 MYD88 SELPLG IGHG1 AZU1 ADAMTS12
NRL CD276 HLA-C ASAP1 NECTIN1 KLRC3 NDUFA9 CD79A DNAJC16 ITGA2 PRF1 ADGRL4 DENND2B RND3 CCL2 CDR1 CBS SEPTIN1 PERP ADAMTS9 KDM6B IRF7 FN1 CD1A PPA1
KLRC2 ALB NT5C1A MGAM ZC3H12D TNFRSF1A CCL3 SPG7 CD1B EPS15 RAET1E LRG1 HLA-DPA1 HLA-E AANAT MGP NT5C2 CD14 MIF DHFR IL4 GMPS GH2 ITGAL IL15
HMGB1 MIR192 CRP CD86 IL11 ADAM17 PPP1R14A CSN1S1 F3 COCH CD58 STAT4 SDC1 OMG TSPO IL2RA GAL CCL20 CD40LG SLC25A20 IRF1 EEA1 SRPX2 TYR RAD52
AGR2 ARPP21 LSS KLHL27 IRAK4 YME1L1 SERPINC1 F2 STAT1 C5 LIG1 SUCLG2 LTF LGALS3BP GADD45B

Gene list: toxic shock syndrome
A commensal bacterial infectious disease that results_in infection, has_material_basis_in Streptococcus pyogenes or has_material_basis_in Staphylococcus aureus , which produce toxins that are absorbed systemically and produce the systemic manifestations. The infection has_symptom fever, has_symptom rash, has_symptom hypotension, has_symptom multiorgan failure, has_symptom desquamation, has_symptom vomiting, has_symptom diarrhea, has_symptom headache, and has_symptom nonfocal neurologic abnormalities. (Human Disease Ontology, DOID_14115)
